YY2 (YY2 transcription factor)
Homo sapiens, ChEA3 tissue library, heart

Content: genes co-expressed with the factor in samples of this tissue

Co-expressed genes (299):
PIGV, SH3RF1, TIGD6, CHIC2, QSOX1, SLC35B3, PPP1R18, GSDME, DDR2, CFAP157, CD44, ANXA5, LAMP2, EXT1, CSGALNACT2, PKD2, ITGB1, SPOCK1, AC098614.2, ARF4, NIPAL3, EVA1A, PXDN, CFAP184, TPBG,
CFAP300, VAMP7, SLC39A6, FBXL9P, SH3BGRL3, ZFYVE1, GNG12, EDA2R, C8orf48, RECK, LIMA1, SLC25A43, TWF1, COL8A1, C22orf23, EDIL3, NMI, ELOVL1, CBLN3, BTBD19, TRAM2, RAB36, TOR1B, CCN2, LINC00933,
LRP10, SPATA9, DYNLT3, TNFRSF10B, LRP12, CALU, RP11-686D22.3, MICAL2, PLBD2, LOXL2, FRMD6, ACVR1, CDKN1A, LOX, CYB561D1, TMEM179B, FAS, STIMATE, MAN2B2, BTD, PLPPR2, DEGS1, DCTD, ANXA2, TRPA1,
COL4A2, TNFRSF10D, EDEM1, FN1, UBE2Z, SLC9D1, CTBS, DEPDC7, SPRED3, TIMP2, SPARC, NUDT18, APMAP, ZC3H7A, CNST, PI4K2A, TCP11L1, TOR1A, TMEM267, ANKRD13A, RUSC2, ERGIC1, ULBP1, P4HB, COL1A2,
PRAF2, VAX2, ITGB5, COL1A1, SLC66A1LP, ALDH1L2, MFAP5, CERCAM, CFAP57, DUSP14, PSG5, SERPINE1, ATP10D, SLC2A10, TCTA, BCL10, TES, ASAP2, HYAL3, LIPA, CMKLR2, SEC61A1, NDEL1, TMEM14A, NLRP1,
TAF13, SBDSP1, PRKCA, C9orf43, SGK1, DOK1, S100A16, NCSTN, MBOAT7, DDAH1, SRPRA, GBA1, GALNT10, TPST1, RP11-443P15.2, ADAM9, FANK1, GTF2H1, HSPA13, IKBIP, SLC35C1, CYP24A1, MYH9, FAM24B, STAT1,
RTN4, C11orf24, PLK3, CLCF1, SGPP1, MMP14, TCTN3, FST, INHBA, CTIF, COL4A1, EHD2, TSSK5P, TIGAR, ACTR2, EMP3, RAB11FIP5, EXT2, UCHL1, RUNX1, PXDC1, TGOLN2, NRBF2, CDC42EP2, MSC,
DAW1, SSR4P1, RP2, LGALS1, PRR16, ANKIB1, MYL12B, PDLIM2, CALD1, RND3, B4GALT1, FAF2, WDR44, POLH, SWI5, TXNDC9, DAGLB, ANKRA2, SGTB, PAPSS2, SEMA3C, MCFD2, TSHZ3, FSTL1, EMC7,
TXNRD1, SEC24D, DDB2, MYOF, SCARB2, PLOD1, AP2S1, STS, VOPP1, RP11-1166P10.1, LAMP1, TMEM237, ANO10, RP11-163O19.8, ADM2, SLC31A1, TWSG1, PIGK, RPN2, ACTRT3, PLOD3, PNMA2, ADCY7, GLTP, BST1,
NDST1, ATP8B1, CAPN2, OCRL, MDGA1, SLC23A3, GBP3, RBM43, ADPRM, SERPINE2, C2orf76, ITGBL1, CDC42EP1, TMEM181, SMPD1, TNFAIP6, ERLEC1, MFSD1, YIPF5, GARS1, VASN, NAGLU, MTX1LP, RAPH1, MEX3B,
GLIPR1, SPSB1, HEG1, AFAP1, IFFO2, ATP6AP2, MBTPS2, SEMA4F, AXL, SHISAL1, S100A11, AGA, RP11-295K3.1, ITGA3, CLSTN1, FAP, GCLM, MRC2, ARB2A, GGN, RP11-686D22.7, ABC13-48559800H2.1, MYO1B, AMOTL2, SPRN,
RNF6, BFAR, ABHD4, ABCC1, ZNF668, MEGF6, PIGG, MAN1B1, PRSS23, APH1B, MED31, REXO2, PLXNA3, FZD6, DNAI3, RP1-199J3.5, HSF2BP, DNASE2, JRKL, FICD, COL4A4, LTBP2, IL13RA2, LOXL1
